# Pdpk1

Organism: Mus musculus
Source: miEAA, miRTarBase mature

microRNAs (9):
- mmu-miR-124-3p
- mmu-miR-223-3p
- mmu-miR-3074-2-3p
- mmu-miR-1936
- mmu-miR-377-3p
- mmu-miR-697
- mmu-miR-362-5p
- mmu-miR-5110
- mmu-miR-151-5p
